Compounds and their targets, DrugCentral
Organism: Influenza A virus (strain A/USSR/90/1977 H1N1)

oseltamivir: Neuraminidase (P03469; pIC50 8.86; enzyme)
rutoside: Neuraminidase (P03469; pIC50 4.02; enzyme)
